PDXDC1
Homo sapiens, Harmonizome dataset Pathway Commons Protein-Protein Interactions

pyridoxal-dependent decarboxylase domain containing 1.  (NCBI Entrez Gene Database, 23042)

Link: http://www.ncbi.nlm.nih.gov/gene/23042
Set type: interacting protein
Association: protein-protein associations from low-throughput or high-throughput protein-protein interaction data
Measurement: association by data aggregation

Genes (16):
PTP4A3, GIPC1, BCAP29, PHLDA3, RNF2, UBC, WDR44, MIF4GD, GSTK1, INPP5K, NRF1, ATP6V1H, USP47, VCP, PHB2, HTRA2
